hsa-miR-34a-5p (part 2 of 6)
Homo sapiens, DIANA-TarBase v9

Targets supported by Biotin-Microarrays, HITS-CLIP, PAR-CLIP, continued:
SLCO4A1, CYB561, STIM1, METTL1, MDH2, CLCN3, SOCS5, FUT1, COPS7B, VWCE, UBAC2, VWA1, CNOT6L, XPO4, GPHN, EMC1, ATRN, GPATCH2, NLE1, GPN2, ZNF282, TLE2, ANGEL2, AREG, PWWP2A,
CAPN2, C1orf74, SIRT5, TNK1, TAOK2, PEX19, CD40, NKAPD1, PPP6R2, APEX2, FLOT1, LOXL1, PPP1R15B, CHP1, ATG4B, KIN, ADARB1, SORBS3, UBL7, LRPPRC, MIGA2, ESPN, NCDN, AGFG2, DHRS7B,
SEC63, IL6, CHKA, MED25, ABHD4, BTBD19, FBXO10, SLC4A11, CHLSN, SLC39A9, CISH, PIGQ, TOLLIP, ATG4D, MTMR12, PPP1R10, MTMR6, RFX1, USP46, AKT2, KDELR1, EVL, KRI1, POMZP3, TNS2,
R3HDM4, MON1B, MOB3B, LPCAT4, IQGAP1, MRPS30, INSIG1, MIER2, PGM2L1, SLC25A19, SCN1B, DCTN2, ZDHHC21, DCAF15, UBOX5, AAK1, CCDC85B, NPTXR, BRPF3, ATP6V0E1, KLF7, VPS37A, TRPM4, FZR1, ALDH3A2,
PROSER1, RXRA, CSMD2, ABCC3, AP3S2, SLC7A1, CXCL2, CNPPD1, PRR19, SRGAP2C, TCTA, GMFB, BLZF1, SNX17, FCHO1, ZNF768, SOCS7, TP53, DNAJC4, DNASE1L1, SUPT7L, CREM, UROS, WHAMM, MINK1,
KNSTRN, PARD3, PON2, TATDN3, GTF3A, RASSF7, RNF114, SF3A2, PTCH1, PRKACA, ZNF426, GDF15, FECH, PHKA2, POLR1F, MYH9, CD46, SNPH, GON4L, TFDP2, AKTIP, TGFB1I1, KCNAB2, ZNF2, ZNF304,
SLC37A3, MTMR10, RPUSD3, BTG2, SIDT2, HYCC2, AP2S1, FYRD1, PREX1, RNF208, NCAPD2, ARHGAP42, LOXL2, BCKDK, ZNF436, PAPOLG, ARHGAP29, SLC17A5, DESI1, KDM6A, PACC1, UBTD1, EXD2, PSMG1, MPP2,
RIMS3, C2CD2L, IRF2BP1, POLR2F, ZNF319, ECPAS, KAT2B, RAP1GAP, TBC1D31, ST7, RBMS2, GMIP, MRPS2, ZNFX1, FBXO42, ATM, PI4KB, MED16, SERPINA1, MIMS1, ZNF692, TRIM33, CYFIP1, PDE4B, SLC35A2,
BCAM, NTPCR, NANP, TOM1L2, ALKBH5, SEPTIN3, PDK2, LIMCH1, BBIP1, THAP2, TFAP2A, DBNDD1, METTL3, SLC33A2, ZNF280B, RRP36, STAMBP, G3BP2, SH3PXD2A, CNOT9, MACF1, ZC3H7B, CDC5L, NREP, CAT,
PPP2CB, ARL6IP5, RABGGTA, WAC, SRSF11, MBD6, RTL10, HERC6, GMEB1, IGFBP2, ZNF576, SERF1B, SCAMP4, CTSD, NLGN2, BABAM2, DENND6A, MED19, ABCF1, NBR1, STOM, MAN2B1, AMN1, LMBR1L, TEX261,
PDLIM1, MRPS15, DCAF16, RNF10, INTS9, REXO1, UBE2Q1, JAK2, HROB, PSMD7, CCSER2, BRWD1, PTPN21, VTA1, DCAKD, MR1, NEO1, SNF8, TRIM21, LRSAM1, ATP5F1D, MYLK, RNF145, NAPA, COQ9,
PTPN18, KMT2A, ZNF703, ANXA11, PELI3, PDE12, BCORL1, DUSP3, NDUFAF6, BACE2, HDAC7, RRP8, WDR73, TMCC1, PLEKHH3, GNAS, LTBR, EPB41L4A, FOXRED2, ARFGEF2, TFE3, CWC15, CIC, SGSM2, DNAJB6,
MAGI1, IL17RE, DLG1, GOSR1, CROT, PRKDC, ZER1, MLLT6, MAP3K3, SUN1, DIS3L2, ATXN2L, FGFR2, CCAR1, SPRY1, ZNF496, USP6NL, PLA2G15, DOCK9, DENND1A, EGFR, GARRE1, INPP5J, VPS72, NUDT19,
CHMP3, GTF2F1, NUTF2, TRIM35, GM2A, PPP1R12B, TMEM92, CARS1, NINJ1, ARHGEF28, ERP44, GSPT2, SMG9, CHTF8, EIF2S2, ZNF548, JDP2, ATP6V0A2, TRIM2, LCP1, CRY2, SEPTIN2, CFAP410, ZNF428, MYO1D,
IL18BP, C9orf72, LLGL2, SLC38A12, FARP2, SEC61A1, RPL15, ABI2, PLPPR2, NDUFC1, AGO3, RUFY3, SCML2, GPS1, FGFR4, PIGT, ZMIZ2, PAQR4, ARMCX5, BHLHE41, FAM120C, TEAD1, ZSCAN22, LYPD3, NKD2,
OPA3, SHANK2, TPP1, RDH13, TFB1M, TMEM25, SHMT1, CPA4, SLC16A5, ZNF398, TRMT61A, ANKRD10, POGZ, REPS1, LRP8, OSR2, ZNF280C, DCTN5, ZNF76, IKZF1, RAMAC, SEC22A, ST3GAL2, BEGAIN, HEATR1,
MYNN, SLC35G2, SZT2, LYPLA1, SEC16A, MGAT4A, RAB14, LZTFL1, RBM23, EXOSC6, BBLN, EVI5, PDAP1, FAM53B, SMYD5, LTAP1, DNAL4, FBXO44, FCMR, RLF, TEX264, GUF1

Targets supported by Biotin-Microarrays, HITS-CLIP, PAR-CLIP, RNA-Seq (94):
ABTB2 ADAM19 ADI1 ADISSP AKIRIN2 AKT1S1 ALG3 AMER1 ANKRD52 ATXN7L2 B4GALT3 BCL9 BRD4 C8orf58 CCDC50 CD68 CDIP1 CRTC1 CSRP1 CTTNBP2NL CUX1 CYTH1 DCTN4 DISP1 DNMBP
DOK3 DUSP4 EFCAB14 EPHB2 EREG ERGIC1 FAF2 FAM219A FBRSL1 FMNL2 GLS HK1 IGF2BP3 IRAK1 IRAK2 KSR1 MAMLD1 MAP2K3 MAPKAPK3 MCFD2 MRTFA MTCL1 NAV3 NECTIN1 NF1
NR4A2 NUMBL OAF PACS1 PALLD PDLIM7 PLAGL2 PRKACB PSD4 PTPRG PTPRM RARA RARG RDX RRAGC RUNX3 SCAMP2 SEMA3F SFT2D1 SKI SLC25A22 SLC39A1 SMPD1 SNCG SOX4
SREBF2 SRPRA STK38L STX1A TACSTD2 TAX1BP3 TGOLN2 TMEM164 TMTC3 USP38 VAMP3 VASN VEGFB WDR83OS ZFP36L1 ZIC5 ZNF358 ZYX ZZZ3

Targets supported by Biotin-Microarrays, HITS-CLIP, PAR-CLIP, RNA-Seq, Western Blot, qPCR (1):
- CCND1 (cyclin D1)

Targets supported by Biotin-Microarrays, HITS-CLIP, PAR-CLIP, RNA-Seq, pSILAC (5):
DHCR7 EFNB1 MMS19 PYGB TGM2

Targets supported by Biotin-Microarrays, HITS-CLIP, PAR-CLIP, RNA-Seq, qCLASH (3):
FSTL3 NCEH1 TM9SF3

Targets supported by Biotin-Microarrays, HITS-CLIP, PAR-CLIP, pSILAC (9):
AKR1A1 APEH ERLIN2 H4C8 IRGQ PLCG1 RCN1 SLC1A5 UBE2S

Targets supported by Biotin-Microarrays, HITS-CLIP, PAR-CLIP, qCLASH (16):
- ARPC4 (actin related protein 2/3 complex subunit 4)
- DMD (dystrophin)
- EIF2AK4 (eukaryotic translation initiation factor 2 alpha kinase 4)
- INTS3 (integrator complex subunit 3)
- MRM3 (mitochondrial rRNA methyltransferase 3)
- NAXE (NAD(P)HX epimerase)
- PDS5A (PDS5 cohesin associated factor A)
- PPP1R18 (protein phosphatase 1 regulatory subunit 18)
- RANBP10 (RAN binding protein 10)
- SEMA4C (semaphorin 4C)
- SHMT2 (serine hydroxymethyltransferase 2)
- SSH1 (slingshot protein phosphatase 1)
- TPR (translocated promoter region, nuclear basket protein)
- TSC2 (TSC complex subunit 2)
- XPO5 (exportin 5)
- ZDHHC2 (zDHHC palmitoyltransferase 2)

Targets supported by Biotin-Microarrays, HITS-CLIP, RNA-Seq (9):
- C1QL1 (complement C1q like 1)
- HGSNAT (heparan-alpha-glucosaminide N-acetyltransferase)
- SLC25A13 (solute carrier family 25 member 13)
- PITPNM3 (PITPNM family member 3)
- EFNA5 (ephrin A5)
- ABCD1 (ATP binding cassette subfamily D member 1)
- KCTD21 (potassium channel tetramerization domain containing 21)
- TNXB (tenascin XB)
- LTBP2 (latent transforming growth factor beta binding protein 2)

Targets supported by Biotin-Microarrays, HITS-CLIP, pSILAC (2):
FAH, H3C4

Targets supported by Biotin-Microarrays, HITS-CLIP, qCLASH (3):
HCN3, DCP1B, PCBD1

Targets supported by Biotin-Microarrays, Microarrays (21):
ANKLE1 ANKRD13C-DT CACNA2D4 CDA COX16 DEPP1 DSCR4 FABP5 FHIT GGH KLRC3 LINC01123 MT1F OPN1SW PIN4 PNPLA8 RPS28 SACK1A SMIM20 TRIM7 ZNF519

Targets supported by Biotin-Microarrays, Microarrays, PAR-CLIP (26):
AS3MT, CCN1, DIPK2A, FAM174A, JCAD, KRT15, LSM2, MECP2, POLI, PPP1R14C, RAC2, RHOF, RNF38, SH2D2A, SPC25, SYNC, TAF1A, TAPBP, TMEM86B, TP53I11, TRAPPC6B, UQCC6, VPS26C, ZNF273, ZNF580,
ZNF689

Targets supported by Biotin-Microarrays, Microarrays, PAR-CLIP, RNA-Seq (8):
- SMOX (spermine oxidase)
- SZRD1 (SUZ RNA binding domain containing 1)
- CYREN (cell cycle regulator of NHEJ)
- RTL8A (retrotransposon Gag like 8A)
- TPD52 (tumor protein D52)
- ADAM15 (ADAM metallopeptidase domain 15)
- SERPINB5 (serpin family B member 5)
- GINS3 (GINS complex subunit 3)

Targets supported by Biotin-Microarrays, Microarrays, PAR-CLIP, RNA-Seq, pSILAC (1):
- VCL (vinculin)

Targets supported by Biotin-Microarrays, Microarrays, PAR-CLIP, pSILAC (1):
- PTMS (parathymosin)

Targets supported by Biotin-Microarrays, PAR-CLIP (133):
- MED21 (mediator complex subunit 21)
- ARHGEF5 (Rho guanine nucleotide exchange factor 5)
- TRIM58 (tripartite motif containing 58)
- MIEN1 (migration and invasion enhancer 1)
- PCBP4 (poly(rC) binding protein 4)
- KCNC4 (potassium voltage-gated channel subfamily C member 4)
- KLRK1 (killer cell lectin like receptor K1)
- KIFC2 (kinesin family member C2)
- ACCS (1-aminocyclopropane-1-carboxylate synthase homolog (inactive))
- MAGEB2 (MAGE family member B2)
- PRKCH (protein kinase C eta)
- FGD3 (FYVE, RhoGEF and PH domain containing 3)
- SLC39A8 (solute carrier family 39 member 8)
- PPP1R1C (protein phosphatase 1 regulatory inhibitor subunit 1C)
- CYB561D2 (cytochrome b561 family member D2)
- LMNTD2 (lamin tail domain containing 2)
- PRR22 (proline rich 22)
- HES2 (hes family bHLH transcription factor 2)
- SLC35G1 (solute carrier family 35 member G1)
- UBIAD1 (UbiA prenyltransferase domain containing 1)
- SCARB1 (scavenger receptor class B member 1)
- NKIRAS2 (NFKB inhibitor interacting Ras like 2)
- ZNF211 (zinc finger protein 211)
- RAD9A (RAD9 checkpoint clamp component A)
- RHBDD2 (rhomboid domain containing 2)
- GCNT2 (glucosaminyl (N-acetyl) transferase 2 (I blood group))
- SLC12A9 (solute carrier family 12 member 9)
- COQ8B (coenzyme Q8B)
- STK11 (serine/threonine kinase 11)
- ORAI1 (ORAI calcium release-activated calcium modulator 1)
- TJP2 (tight junction protein 2)
- SNX9 (sorting nexin 9)
- SERF1A (small EDRK-rich factor 1A)
- NDUFV3 (NADH:ubiquinone oxidoreductase subunit V3)
- TESK2 (testis associated actin remodelling kinase 2)
- CAMKMT (calmodulin-lysine N-methyltransferase)
- POC5 (POC5 centriolar protein)
- FGF18 (fibroblast growth factor 18)
- PRDM11 (PR/SET domain 11)
- ABCA7 (ATP binding cassette subfamily A member 7)
- PHF7 (PHD finger protein 7)
- ANKMY1 (ankyrin repeat and MYND domain containing 1)
- DRAM1 (DNA damage regulated autophagy modulator 1)
- MISP (mitotic spindle positioning)
- MARCHF2 (membrane associated ring-CH-type finger 2)
- SNAPC5 (small nuclear RNA activating complex polypeptide 5)
- SBF1 (SET binding factor 1)
- TUBB1 (tubulin beta 1 class VI)
- TGFB1 (transforming growth factor beta 1)
- FRS3 (fibroblast growth factor receptor substrate 3)
- ZNF93 (zinc finger protein 93)
- RUNX1 (RUNX family transcription factor 1)
- FAM167A (family with sequence similarity 167 member A)
- RAB25 (RAB25, member RAS oncogene family)
- JMJD1C (jumonji domain containing 1C)
- IFIT5 (interferon induced protein with tetratricopeptide repeats 5)
- RNASEL (ribonuclease L)
- TERT (telomerase reverse transcriptase)
- VCF1 (VCP nuclear cofactor family member 1)
- VPS52 (VPS52 subunit of GARP complex)
- CDK3 (cyclin dependent kinase 3)
- COMMD1 (copper metabolism domain containing 1)
- RIPOR1 (RHO family interacting cell polarization regulator 1)
- GALT (galactose-1-phosphate uridylyltransferase)
- POFUT4 (protein O-fucosyltransferase 4)
- RIN3 (Ras and Rab interactor 3)
- C3orf38 (chromosome 3 open reading frame 38)
- IDH3A (isocitrate dehydrogenase (NAD(+)) 3 catalytic subunit alpha)
- FBXL3 (F-box and leucine rich repeat protein 3)
- HLA-DMA (major histocompatibility complex, class II, DM alpha)
- HYCC1 (hyccin PI4KA lipid kinase complex subunit 1)
- GLMP (glycosylated lysosomal membrane protein)
- GATD3 (glutamine amidotransferase class 1 domain containing 3)
- KRTDAP (keratinocyte differentiation associated protein)
- LYPLAL1 (lysophospholipase like 1)
- SURF2 (surfeit 2)
- CASP8AP2 (caspase 8 associated protein 2)
- FABP3 (fatty acid binding protein 3)
- TP53I13 (tumor protein p53 inducible protein 13)
- CLN3 (CLN3 lysosomal/endosomal transmembrane protein, battenin)
- TMEM79 (transmembrane protein 79)
- ACP6 (acid phosphatase 6, lysophosphatidic)
- NAA11 (N-alpha-acetyltransferase 11, NatA catalytic subunit)
- GTF2IRD2 (GTF2I repeat domain containing 2)
- SHFL (shiftless antiviral inhibitor of ribosomal frameshifting)
- IP6K2 (inositol hexakisphosphate kinase 2)
- ZNF385C (zinc finger protein 385C)
- CRLF1 (cytokine receptor like factor 1)
- ASB9 (ankyrin repeat and SOCS box containing 9)
- RMP24 (ribonuclease MRP subunit p24)
- MOB3C (MOB kinase activator 3C)
- PDLIM2 (PDZ and LIM domain 2)
- MRS2 (magnesium transporter MRS2)
- CRYBG2 (crystallin beta-gamma domain containing 2)
- ZNF789 (zinc finger protein 789)
- FUT2 (fucosyltransferase 2 (H blood group))
- KHDC1 (KH domain containing 1)
- SYVN1 (synoviolin 1)
- SIGIRR (single Ig and TIR domain containing)
- ZNF585A (zinc finger protein 585A)
- SLC37A4 (solute carrier family 37 member 4)
- MPHOSPH6 (M-phase phosphoprotein 6)
- PLEKHG6 (pleckstrin homology and RhoGEF domain containing G6)
- CACNB3 (calcium voltage-gated channel auxiliary subunit beta 3)
- ZNF3 (zinc finger protein 3)
- ZBTB48 (zinc finger and BTB domain containing 48)
- BLOC1S3 (biogenesis of lysosomal organelles complex 1 subunit 3)
- STX18 (syntaxin 18)
- ERCC1 (ERCC excision repair 1, endonuclease non-catalytic subunit)
- FAM222A (family with sequence similarity 222 member A)
- SLC29A3 (solute carrier family 29 member 3)
- MOB1B (MOB kinase activator 1B)
- MTERF4 (mitochondrial transcription termination factor 4)
- NOTUM (notum, palmitoleoyl-protein carboxylesterase)
- CYP4F3 (cytochrome P450 family 4 subfamily F member 3)
- KCTD7 (potassium channel tetramerization domain containing 7)
- APOO (apolipoprotein O)
- NPW (neuropeptide W)
- STRADA (STE20 related adaptor alpha)
- ACTMAP (actin maturation protease)
- FBXL6 (F-box and leucine rich repeat protein 6)
- NANOS1 (nanos C2HC-type zinc finger 1)
- TPM1 (tropomyosin 1)
- N4BP1 (NEDD4 binding protein 1)
- SLC35E4 (solute carrier family 35 member E4)
- PRELID3A (PRELI domain containing 3A)
- ZNF397 (zinc finger protein 397)
- RNF187 (ring finger protein 187)
- RPL10 (ribosomal protein L10)
- ZEB1 (zinc finger E-box binding homeobox 1)
- FAAP20 (FA core complex associated protein 20)
- OSGIN1 (oxidative stress induced growth inhibitor 1)
- S100A11 (S100 calcium binding protein A11)

Targets supported by Biotin-Microarrays, PAR-CLIP, RNA-Seq (6):
STMP1, SLC39A10, PPP3R1, TNS4, CCNJL, NRIP3

Targets supported by Biotin-Microarrays, PAR-CLIP, RNA-Seq, pSILAC (1):
CFL1

Targets supported by Biotin-Microarrays, PAR-CLIP, pSILAC (2):
- POLR2A (RNA polymerase II subunit A)
- PWP2 (PWP2 small subunit processome component)

Targets supported by Biotin-Microarrays, RNA-Seq (1):
MFAP2

Targets supported by Biotin-Microarrays, qCLASH (1):
BMP8B

Targets supported by Biotin-qPCR, HITS-CLIP, Luciferase Reporter Assay, Microarrays, PAR-CLIP, Western Blot, pSILAC, qPCR (1):
MCM2

Targets supported by Biotin-qPCR, HITS-CLIP, Luciferase Reporter Assay, Microarrays, PAR-CLIP, Western Blot, qPCR (1):
- PIK3R2 (phosphoinositide-3-kinase regulatory subunit 2)

Targets supported by Biotin-qPCR, HITS-CLIP, Microarrays, PAR-CLIP (1):
H2AX

Targets supported by Biotin-qPCR, HITS-CLIP, Microarrays, PAR-CLIP, TRAP, qCLASH (1):
MYC

Targets supported by Biotin-qPCR, HITS-CLIP, PAR-CLIP, Western Blot, pSILAC, qPCR (1):
- MCM4 (minichromosome maintenance complex component 4)

Targets supported by CLASH, HITS-CLIP (1):
UBA2

Targets supported by CLASH, HITS-CLIP, PAR-CLIP (2):
FH YBX1

Targets supported by Chimeric fragments, HITS-CLIP (1):
- SH3BGRL2 (SH3 domain binding glutamate rich protein like 2)

Targets supported by Chimeric fragments, HITS-CLIP, Luciferase Reporter Assay, PAR-CLIP, RNA-Seq (1):
GAS1

Targets supported by Chimeric fragments, HITS-CLIP, Microarrays (1):
- MT2A (metallothionein 2A)

Targets supported by Chimeric fragments, HITS-CLIP, Microarrays, PAR-CLIP (1):
H2BC12

Targets supported by Chimeric fragments, HITS-CLIP, PAR-CLIP (4):
CSDE1 PAICS RFC5 ATP6V1E1

Targets supported by HITS-CLIP (4187):
CGNL1, F8A1, SYNPO2L, RIPOR2, ERV3-1, CYP3A5, KLHL11, TAMALIN, ZNF790, CIAO1, TEAD4, ENTPD3, DUOXA1, SYNPR, ZNF485, POU3F3, USP47, ZNF845, HMCN2, PRKCI, DYRK1B, FGF14, STIMATE-MUSTN1, GABRA1, PCDHGA12,
ENSG00000265303, TEX14, GALNT16, ADGRB3, NRAP, SLC4A8, MAGED4B, DISP3, MBNL3, TWIST2, PAQR8, CCDC171, ANO4, ZNF697, TAS2R30, C1QL3, KCNK15, HIRIP3, NCKAP1L, TTC13, FNDC1, RARRES1, ZNF177, TBCC, ENSG00000289517,
ENSG00000267699, DCHS2, CKM, DHRS2, ORC4, ZNF487, XIRP1, AEBP1, SRSF2, CHI3L1, BIN2, INS-IGF2, CLVS2, ASCC1, ELOB, WNT1, FAM241B, SORCS3, ENSG00000285942, GARNL3, ENSG00000274944, CDKL2, INSM2, DDC, ACO1,
ALDH18A1, ILDR1, GPR68, PPP1R3F, SEC23B, MED27, TMEM276, CERS1, ZBTB16, ZBTB22, WDR31, GABRB3, REC8, ZNF653, RNF130, ENSG00000268361, PGAM4, MFSD2B, STOML1, EML1, PTGES, ACTC1, BRCC3, ORC3, YJU2B,
MAS1, CPVL, DENR, NKAPL, MATR3, IFNGR1, RPS6KA2, MRGPRF, CAMK1G, DBP, TNFSF10, C6, MRPL45, SLC1A6, COL20A1, NUP88, ENSG00000290183, GMCL1, ENSG00000244255, THNSL1, JAKMIP2, APBB1, SLC26A4, ANAPC13, NAGA,
TRO, DYNLT2B, LUZP2, SLC16A12, ZNF425, ENSG00000259171, RPL36A-HNRNPH2, ACOT9, ZRSR2, ENSG00000289697, SULF1, TTC36, ENSG00000266302, SPATA18, SSTR4, DNAJC12, ZFAND2B, SH3D19, CETN2, PCDHA10, SYT5, KREMEN2, PALS2, CLCN2, IGDCC3,
ENTREP2, MAGEF1, ALOX5, AC132217.2, ENSG00000266086, RASD1, CX3CL1, WDR91, SLC16A6, PLIN1, WDR64, ENSG00000285880, PLPPR1, ENSG00000291314, RAB27B, MFSD11, RARB, VAV3, PTGIS, DDX31, PKD1L1, CYTL1, SNTA1, CHCHD6, NEGR1,
FOXI3, FBXO25, FXYD6-FXYD2, CATSPERG, DEPDC5, OPRK1, TSPAN8, MRPS18A, CAVIN4, TMX2-CTNND1, SOWAHA, AACS, ENSG00000283761, GFAP, CSRP3, CPQ, CHRDL1, BLOC1S5-TXNDC5, ITGA7, HOXC10, ENSG00000285505, CHAD, LDB2, KRTAP5-7, THOP1,
C10orf95, ZNF331, RXFP3, SLC27A1, ADAMTSL1, ANO3, TSNAXIP1, SEC31B, DCAF17, CADM3, TTC39B, DIP2A, RIPK3, COL23A1, MAP6, SLC28A3, PPP1R16B, TSEN2, AKAP7, UNC119, C14orf132, HIKESHI, SIGLEC5, GPR75, MRPS31,
ATAT1, NELL1, CYP26A1, INSYN2A, GPR37, KIAA1549L, KIF27, ATOX1, ENSG00000257767, GSG1L, HPS3, HLA-DRB1, ENSG00000289690, EDA, THSD8, ITGB3, SLC2A8, VRK3, PTCHD1, ENSG00000283228, ZNF624, BEND6, GPATCH1, PRKN, PEPD,
GPRASP1, FN3K, PLAT, SLC6A7, TMEM238, CAMK2A, DIPK1B, LOC122526780, COL5A3, TUB, ZNF675, NSUN6, THTPA, ENSG00000260537, FAM184A, MAD1L1, FAM186B, GRIN2B, MEGF11, TMEM185A, ORAI2, SAA1, PCDH20, SLITRK3, ESRRG,
GJA4, NUDT1, R3HCC1L, PIEZO2, MICA, USP9Y, SIGLEC16, CELA2A, DOCK4, PTGER3, CEMIP, KLHDC8A, ADRA1B, EID3, ENSG00000269242, SMIM43, ZNF354C, PDGFD, SCRT2, TUBB3, TCAP, CASQ2, GLB1L3, TBPL1, OR5M9,
ASB3, MMAA, ASIC4, ZNF879, PPOX, SLC60A1, CHDH, SIVA1, BARX2, DDX55, C1QTNF4, ENSG00000285542, RCCD1, NMNAT2, MANSC4, SIGLEC10, HBA1, TESPA1, ENSG00000271741, RBFOX3, ENSG00000284512, DUSP15, ICE2, ZFAND4, CCDC110,
IRX6, PCDHGC5, ERC2, ENSG00000285932, SMDT1, GYG2, SLC6A12, CSDC2, ANKRD65, ABTB1, ENSG00000167807, AIFM1, LRRCC1, AWAT1, MIF, ATRNL1, PCDH8, GATA4, SERPINI1, VWA2, ENSG00000290315, CFAP276, SPTB, XKR6, CFB,
NPPB, PCDHAC1, ZFY, RASA4B, CDS1, GPT, PHACTR3, CLPSL1, ABCC11, KLHL4, MRGBP, PAPSS2, ENSG00000258830, RIBC2, SETDB2, ZNF26, LRRC39, PRICKLE4, UBE2B, IGF2BP1, VDAC1, NPIPA9, ST18, SPICE1, CNKSR2,
WNT6, CYP1A1, KBTBD7, PLCE1, ENSG00000291239, POTED, MRPS34, NOXA1, SLC35D2-HSD17B3, SPECC1L-ADORA2A, MRPL41, VMAC, TIGD5, DHRS1, CDC50B, EPHA10, APCDD1, SPATC1L, LRTM2, DNPH1, PCP4L1, NME3, PCMTD1, PAH, CCDC30,
OLIG1, SURF1, AGPS, KCNH2, ZNF140, KIAA0319, PCDHGA7, PHYKPL, NDNF, UCHL1, DNAAF11, ENSG00000289694, MDGA1, TYW3, PAIP2B, H3C2, LEPR, YEATS4, SDE2, CTHRC1, PPAT, RPEL1, AOX1, NUDT18, ABRACL,
GDF5, ENSG00000272104, SH3GL3, KCNRG, KCNJ8, CADPS2, PCCB, NDFIP2, TRPV2, GLS2, TMEM35A, PRSS12, USP27X, SAMD14, IFI27, STAB1, MRO, PLEKHA8, ENSG00000250349, FBN3, ZMAT4, CCKBR, DYNC2I2, ZNF564, GIMAP1-GIMAP5,
MAF, NOD1, ZFP2, ZNF169, CPT1B, TICAM2, CDC42, PCSK2, EXOSC2, ENSG00000286132, TLCD4-RWDD3, RNF115, H2BC26, DKK3, CLEC4G, ENSG00000289281, NT5DC1, GIT2, ADCY8, RGS12, LOC122455342, NIPAL2, KCNJ6, ANKAR, TSPAN11,
ENSG00000272305, VAMP1, PLP1, LYRM1, MAL, POGLUT1, ATP6V1G2-DDX39B, ENSG00000285589, CHN1, FEV, SLC30A8, SVEP1, TIMM22, NUDT11, CDO1, ST3GAL5, NLRC4, PRRT2, VPS33A, TMEM260, LOC128092246, ASXL3, NTMT1, IDI2, TEC,
ENSG00000285854, INSC, ENSG00000288721, FAAH, PPP1R14B, TRAM1L1, LOX, RHOV, ANGPTL4, GPIHBP1, ZNHIT1, GSTCD, BBS5, GIMAP5, NPHP3-ACAD11, GPR146, LRRC55, TBC1D8B, ANKS3, JPH4, GPR137, CEP19, ZCCHC10, COL19A1, SST,
ENSG00000270149, PRDM8, ASB2, SHPRH, BTK, GIMD1, PROM1, GGT5, NOVA1, GANC, IGSF11, ZC3H6, HHIPL1, ADPGK, RPS6KL1, KCNS1, DAPK2, LAYN, PHC1, PSD, RGS7, KCNA4, VSIG1, ZNF205, ENSG00000267477,
PIR, ADCK1, RWDD1, CCDC87, C1S, ARHGEF15, LMCD1, DYNC2H1, ZFAND6, CACHD1, H3-7, HMGN2, C2CD4C, C8A, UBE2Q2, MEF2B, BGN, RPL10A, POLG2, ENSG00000273171, ATPSCKMT, ARPP21, ORM1, ATP13A4, AFG1L,
RSPO2, PCDHA5, SRSF7, ELAC1, MAN1C1, ENGASE, DXO, HSPA2, CRISPLD1, TMX4, ARHGEF1, USP51, TRNT1, SH3BP1, PDXP, SCN4B, ARVCF, TTC12, FAM133A, DRD1, LRRC10B, NTN3, HMGCS2, ZC3HC1, CCDC66,
RGS7BP, USO1, GPR162, BRICD5, ENSG00000285245, FSBP, ENSG00000261459, CD163, CASTOR1, ADCK5, VWC2, SCN2B, AGK, SLC25A17, CFAP57, ENSG00000260342, TEX35, SPARCL1, SCLY, STRA6, KRT5, SETD6, H4C13, TCEAL7, EGFL8,
DYNC2I1, COL5A1, ANKHD1, ENSG00000258881, CBX1, GIMAP2, TAS1R1, BEX4, DTX1, ENSG00000214265, NINL, GRM3, BRME1, APOA2, EMILIN1, PCDHB4, MACROH2A1, LRRN1, MXRA5, PADI2, PPFIA4, C11orf71, MLC1, HAGH, TMEM178B,
ELOVL2, FMNL3, VPS35L, TMEM240, HYAL1, ENSG00000289027, AFF2, FER, GLIS3, MUC13, EGFL6, ELMO3, ZFP37, FXYD7, SLC35F3, EGF, ZDHHC14, P2RX7, ZNF747, CD82, EPHX4, IRX2, FOLR1, ALPK2, KIAA1614,
PAAF1, ZBTB14, SEPT5-GP1BB, OPTC, PLBD1, SPRN, OSER1, TACR1, ZNF383, GGACT, PYGO1, ACSBG1, VAX1, NRIP2, DPP6, PRODH, HOOK1, RABL2B, ZCCHC12, TUBGCP5, CLEC1A, ATP4A, PRMT9, SYPL2, INO80B-WBP1,
TMEM60, ZFP91-CNTF, CALHM1, SLCO1A2, KDM4A, RGN, ENSG00000285625, TGM5, HARBI1, GPR34, PPP1R26, G0S2, CREB3L3, A1CF, ZNF143, THAP10, ENSG00000288000, ZNF831, ENOPH1, MANSC1, NEK11, LRRIQ1, FAM53A, EEF1AKMT2, ENSG00000289766,
EFNB3, MAP3K12, ZNF711, SHISA6, NPPC, TBC1D7, ENSG00000288636, ALG9, NXPH2, ENSG00000255432, TSPO, DACH1, PHF21B, CD300LF, TRABD2A, KIAA1586, PRXL2A, P2RX5-TAX1BP3, PRKCZ, UNC45B, ENSG00000288674, NUDT9, SPPL2C, AMER2, SOX17,
DGKK, SDHA, GNPTG, MMP16, SARAF, ZNF546, C1GALT1C1, KCNJ3, ENSG00000268434, EAPP, PHOSPHO2, ZC3H11A, TMEM45A, TRMT13, SLC25A27, TMEM278, LRRC7, HS3ST2, GPER1, DOCK11, SCFD1, ARHGAP44, TBC1D22B, C11orf96, FOXG1,
RPS17, SPG21, KRABD1, UTS2R, SPHKAP, ZNF44, MAB21L1, NOS1, ENSG00000262660, ARHGAP28, RTEL1-TNFRSF6B, BTBD10, CEP126, VCPKMT, NME1, F8A2, TMEM80, USB1, SLC25A11, ELMOD2, VPS33B, THSD7A, FLRT1, MACO1, MYOM2,
KLHL34, S100B, PRKCA, TRIM63, COL15A1, PPP1R2B, RIOK1, RASGRP2, SUCLA2, TRMU, LRFN2, ADAT1, KRT83, TUG1, PRKAB1, LIMS2, PLEK2, CCDC170, ZNF287, EML6, CDH19, TRIM45, IRAG1, CACNA2D1, ATG101,
ENSG00000256950, CCDC141, GEMIN8, SCAMP5, SHISA2, ITGA4, TOMM34, SLCO2A1, ZNF792, CD36, SLC24A1, TDRKH, ENSG00000255872, USP35, MMP3, TSNAX-DISC1, ZNF619, NME2, GEN1, DENND2A, ZFAT, ASTN1, CHST8, ERCC6L2, DEMA1,
FERMT3, PCDHGB7, C4B, MCIDAS, AMIGO3, DNAJC27, PAMR1, FTL, IQCJ-SCHIP1, KDM4B, CTSF, MPHOSPH10, ZNF738, KBTBD11, FIGNL2, NAA35, NIT2, ALG10B, UNC5D, SCRT1, PAPPA, SFRP2, CDC27, ENSG00000255330, WASHC4,
PNLIP, ENSG00000249967, GPD1L, TM9SF1, FBXL7, COX11, CRH, GAMT, ZBTB7C, PHYH, ZNF814, APCDD1L, FAM47E-STBD1, ABLIM2, ZNF649, CDH15, HIGD1A, MCCC1, ADAMTSL4, ENSG00000259164, PCDHGB4, GRM8, GLRA1, HAPLN1, DSCAML1,
TBCCD1, CNDP1, FAM13C, RNASE6, POTEE, SLC6A13, PCYT1B, PDE8B, RALA, TMEM38A, ENSG00000248751, ASCC2, KIF20B, RAB19, GNAL, WSCD2, TAF11, RBIS, ANKRD46, MAEL, FAIM, NUDT6, CDH20, RIPOR3, CHST2,
HNRNPUL2-BSCL2, ENSG00000286192, TTF2, PLEKHA4, PAM16, COLQ, BOD1L1, HECW1, CCNA1, TNFSF13, PGM5, IL33R, STUB1, C21orf58, BIVM-ERCC5, WDR17, CPNE5, NAP1L2, UBE2QL1, MBTPS2, GDNF, PNLIPRP1, FCRL4, PAG1, SPAAR,
CRB2, COL24A1, SYT16, MED23, TTC32, WDR25, ZNF101, VWA3A, SMC6, COL14A1, LANCL2, COG7, POU3F4, H2AC18, GOPC, CYP20A1, MAPK9, CUX2, PRDM13, LMTK1, LIX1, NDUFB5, COG3, LY6K, PRR15L,
SELENOF, PCID2, PGA3, FUCA1, GFM1, GAD2, HEATR5B, LHX6, NDUFS6, CCNYL1, CA10, PDLIM3, ZNF502, RPL29, UQCC2, FRA10AC1, TBC1D22A, IP6K3, ARHGAP11A-SCG5, MSANTD3-TMEFF1, PPT2, CPA3, WNT5A, GNG13, ANGPT2,
CDYL2, CILP, SPRY3, RAD51C, SIM1, ENSG00000265118, TMCO1, WLS, IFTAP, SNX24, IL13RA1, ZNF286A, ENSG00000288710, INMT-MINDY4, TMEM132D, DCC, STXBP5L, ZSCAN31, TMEM106A, KBTBD3, CKLF, DAGLA, ZNF846, TMEM108, RPGR,
KRTAP1-5, ENSG00000285330, DOLK, FILIP1L, ARL16, SLITRK5, CBLN4, SPMIP6, ZNF25, FBXO16, MAPK4, PTPN6, ERCC5, DEGS2, CXCL9, SYT17, EXOC3, PHETA2, ENSG00000285283, FAM110A, LHFPL4, NEFH, SEMA5B, AGO4, SV2A,
RNF2, TAFA2, ENSG00000251569, TMEM204, PARL, TNFRSF10C, AHCTF1, IDUA, SOWAHB, ZCWPW1, CARF, LY6H, CFAP90, OSBPL2, AC025283.2, GPR39, RSAD1, NKX6-3, IFT172, LPIN3, DGKB, ME3, ZNF441, ARHGAP6, TYMP,
GLYCTK, PRRX1, AGBL4, YDJC, GLRA3, UBE2L6, RMDN1, RAB3C, UCKL1, PNOC, SCTR, TMEM121, ENSG00000280571, SNURF, MUC3A, ENSG00000284946, TLN2, RAMP1, ENSG00000288520, SNAP47, OR2W3, TMEM161B, ANKRD34A, ZRANB3, CXCL12,
CCDC7, CAP2, TF, ASPDH, ACVR1C, HNRNPH2, ICAM2, P3R3URF-PIK3R3, AFMID, INPP5D, SRL, TFF1, BRMS1L, B4GALT6, ACCSL, TLR7, ZNF260, ASB18, ALKBH1, ENSG00000267385, PERCC1, PDIA5, ENSG00000284626, ZMYM6, LRG1,
DHX35, PCDHGA5, RSPH9, ABCG8, TRABD2B, ALDH1L1, USP45, MICU3, C1QL4, LOC128031835, MROH5, MYMX, DFFB, SIAH3, TNFRSF17, FRAT1, BRINP2, GPRASP2, HDAC6, KDF1, SERPINF1, C5, MEIOC, ADAM32, DNALI1,
PEX1, SERTAD4, SVOP, PTPRT, HAUS4, IGFBPL1, CFAP95, FRZB, TAS2R20, SLC2A10, GLIS1, RTBDN, MRFAP1L1, SNRPN, PDSS1, ENSG00000272442, FNDC9, SLC26A3, NDUFAF7, ABCC9, USP48, ANKRD34C, CDH5, JAM3, HTR5A,
MRPL53, GOLGA7B, ATP2B2, CACNG4, ABCA9, SRSF9, PCDHGA3, ABCC8, RUNDC3B, COQ7, SEMA3E, TRMT9B, EVC2, POLK, NEFM, NUDT7, CZIB, ABHD13, CBLN2, SLITRK4, USP16, ITIH2, TMEM117, ENSG00000262304, MRPS11,
UNC5C, CFAP184, HSD17B8, IMPA2, HBB, ABAT, SPRED3, GJB1, FGD5, HSPA14, ENSG00000287694, KCNT1, NADSYN1, ACBD7, VPS16, CDKN2D, TMEM47, ATP1A4, ATAD3B, ENSG00000291240, APOD, SRRM4, PLA2G2A, PTS, A2ML1,
ZNF175, FEZF2, ZSCAN32, GMPR2, CCDC92B, BPGM, VDAC2, RFPL2, ADAMTSL3, CCDC22, CDSN, GAS7, TRIM36, CITED4, HPF1, MCTP1, CTRB2, MRAS, CACNG7, DCN, ENSG00000272772, ZC3H15, ENSG00000267618, FBLN2, ENSG00000288725,
KIF3A, GSTM2, CD99L2, SLC16A2, ADAMTS2, COX14, DHRS11, EHD3, TSPAN15, ENSG00000276418, FBF1, ZC2HC1A, CX3CR1, ADGRF1, ATP6V0C, RBFOX1, CFAP68, PCDHB10, PDK1, ENSG00000124593, EXO5, SLC10A6, RAPGEF4, EMC6, MRPS21,
MCUB, LRP4, AQP7, NMRK1, NFYB, TRIM54, IL17D, KIAA1755, ZNF662, H4C6, ACAD11, H3C3, SUN3, USP49, LRTOMT, TTBK1, MYO16, ENSG00000131152, ATP9B, PKD2, ENSG00000260170, CEP70, CHST5, UNC79, DDN,
ADGRF5, THYN1, DEPDC1B, ABCB7, NAGK, IL16, ANK1, ENSG00000283208, FCF1, AGT, ENSG00000256646, GCDH, ADGRG7, DYNC1I1, TNNT2, LY6G5B, CSF2RB, GLDN, CENPC, TBC1D10C, GLUD2, KCND1, LRP12, KALRN, PRKAA2,
SREK1IP1, TAF13, VIP, PAK3, GABRE, HMGCLL1, ASPA, GALK2, SLC68A1, CCR10, PCDHA7, ENSG00000256500, CACYBP, FUT4, ZNF14, TAS2R4, FCGR2A, ENSG00000259522, WNK3, FSD1L, DUSP23, GKAP1, NUDT4, OPALIN, DNAH14
